# lens equatorial epithelium

Organism: Mus musculus
Source: Alliance of Genome Resources curated wild-type expression
Aspect: anatomical structure

Genes expressed here (45):
- Adamts18 (ADAM metallopeptidase with thrombospondin type 1 motif 18): (TS21, RNA in situ) PMID:27638769; (TS27, RNA in situ) PMID:27638769; 1 more
- Adamtsl4 (ADAMTS-like 4): (TS28, RNA in situ) PMID:26405179; (TS27, RNA in situ) PMID:26405179; 1 more
- Aqp1 (aquaporin 1): (TS28, immunohistochemistry) PMID:17377981
- Cdc27 (cell division cycle 27): (TS22, immunohistochemistry) PMID:17215516
- Cdh1 (cadherin 1): (TS28, immunohistochemistry) PMID:24142690; (TS23, immunohistochemistry) PMID:26212757; 3 more
- Cdkn1b (cyclin dependent kinase inhibitor 1B): (TS26, immunohistochemistry) PMID:11840349; (TS24, immunohistochemistry) PMID:11218061; 1 more
- Cdkn1c (cyclin dependent kinase inhibitor 1C): (TS28, RNA in situ) PMID:10446277; (TS24, immunohistochemistry) PMID:11218061; 2 more
- Chmp4b (charged multivesicular body protein 4B): (TS28, RNA in situ) PMID:31404815; (TS27, RNA in situ) PMID:31404815
- Cryba1 (crystallin, beta A1): (TS22, immunohistochemistry) PMID:7882978
- Ctnnb1 (catenin beta 1): (TS28, immunohistochemistry) PMID:24142690
- Dach1 (dachshund family transcription factor 1): (TS24, RNA in situ) PMID:10502109
- Dixdc1 (DIX domain containing 1): (TS25, RNA in situ) PMID:16378754
- Eaf2 (ELL associated factor 2): (TS23, RNA in situ) PMID:14517999
- Etv1 (ets variant 1): (TS21, RNA in situ) PMID:9285689; (TS23, RNA in situ) PMID:9285689
- Etv5 (ets variant 5): (TS23, RNA in situ) PMID:9285689; (TS21, RNA in situ) PMID:9285689
- Flrt2 (fibronectin leucine rich transmembrane protein 2): (TS23, RNA in situ) PMID:19635589
- Flrt3 (fibronectin leucine rich transmembrane protein 3): (TS23, RNA in situ) PMID:19635589
- Gje1 (gap junction protein, epsilon 1): (TS23, RNA in situ) PMID:18385072
- Itga5 (integrin alpha 5 (fibronectin receptor alpha)): (TS21, immunohistochemistry) PMID:17306631
- Jag1 (jagged 1): (TS27, immunohistochemistry) PMID:19389370; (TS27, RNA in situ) PMID:19389370; 2 more
- Lamb1 (laminin B1): (TS26, RNA in situ) PMID:1725162; (TS27, RNA in situ) PMID:1725162; 1 more
- Lgals3 (lectin, galactose binding, soluble 3): (TS27, immunohistochemistry) PMID:12649736
- Maf (MAF bZIP transcription factor): (TS21, RNA in situ) PMID:10603348; (TS23, RNA in situ) PMID:10603348
- Mafb (MAF bZIP transcription factor B): (TS21, RNA in situ) PMID:15597194
- Mapk8 (mitogen-activated protein kinase 8): (TS27, immunohistochemistry) PMID:18824165
- Mki67 (antigen identified by monoclonal antibody Ki 67): (TS22, immunohistochemistry) PMID:17215516
- Mycn (Mycn proto-oncogene, bHLH transcription factor): (TS22, RNA in situ) PMID:7882978
- Neo1 (neogenin): (TS22, immunohistochemistry) PMID:16552762
- Nes (nestin): (TS25, RNA in situ) PMID:10842089
- Nid1 (nidogen 1): (TS28, RNA in situ) PMID:1725162; (TS26, RNA in situ) PMID:1725162; 1 more
- Pax6 (paired box 6): (TS25, immunohistochemistry) PMID:30929925
- Pcna (proliferating cell nuclear antigen): (TS28, immunohistochemistry) PMID:24142690
- Pdgfra (platelet derived growth factor receptor, alpha polypeptide): (TS22, RNA in situ) PMID:1451656
- Pitx3 (paired-like homeodomain transcription factor 3): (TS22, RNA in situ) PMID:10861284; (TS23, RNA in situ) PMID:9328475; 2 more
- Prox1 (prospero homeobox 1): (TS25, immunohistochemistry) PMID:30929925
- Rbm24 (RNA binding motif protein 24): (TS22, immunohistochemistry) PMID:30133047; (TS21, immunohistochemistry) PMID:30133047
- Ror1 (receptor tyrosine kinase-like orphan receptor 1): (TS21, RNA in situ) PMID:11429290
- Skil (SKI-like proto-oncogene): (TS22, immunohistochemistry) PMID:17215516
- Slc7a11 (solute carrier family 7 (cationic amino acid transporter, y+ system), member 11): (TS24, immunohistochemistry) PMID:31396687; (TS27, immunohistochemistry) PMID:31396687
- Smad3 (SMAD family member 3): (TS22, immunohistochemistry) PMID:17215516
- Tgfb1 (transforming growth factor, beta 1): (TS22, immunohistochemistry) PMID:17215516
- Thbs1 (thrombospondin 1): (TS26, immunohistochemistry) PMID:15325561
- Tnmd (tenomodulin): (TS24, RNA in situ) PMID:12714610
- Trpv1 (transient receptor potential cation channel, subfamily V, member 1): (TS28, immunohistochemistry) PMID:31229503
- Trpv4 (transient receptor potential cation channel, subfamily V, member 4): (TS28, immunohistochemistry) PMID:31229503

Identifier: EMAPA:17840
Parent terms: part of lens epithelium
